Organism: Rattus norvegicus
Source: Alliance of Genome Resources disease annotations
Evidence codes: IEA electronic annotation

Associated genes (10):
- Actb (actin, beta): implicated via orthology, IEA based on ACTB (Hsa)
- Bmpr1a (bone morphogenetic protein receptor type 1A): implicated via orthology, IEA based on BMPR1A (Hsa)
- Hmga2 (high mobility group AT-hook 2): implicated via orthology, IEA based on HMGA2 (Hsa)
- LOC120102174 (macrophage migration inhibitory factor-like): marker via orthology, IEA based on MIF (Hsa)
- Mif (macrophage migration inhibitory factor): marker via orthology, IEA based on MIF (Hsa)
- Mif-ps1 (macrophage migration inhibitory factor, pseudogene 1): marker via orthology, IEA based on MIF (Hsa)
- Mifl2 (macrophage migration inhibitory factor like 2): marker via orthology, IEA based on MIF (Hsa)
- Mifl3 (macrophage migration inhibitory factor like 3): marker via orthology, IEA based on MIF (Hsa)
- Mifl4 (macrophage migration inhibitory factor like 4): marker via orthology, IEA based on MIF (Hsa)
- Smo (smoothened, frizzled class receptor): implicated via orthology, IEA based on SMO (Hsa)

Further genes annotated to more specific terms (19):
- Mapre2 (microtubule-associated protein, RP/EB family, member 2)
- Rhebl1 (RHEB like 1)
- Flna (filamin A)
- Pik3ca (phosphatidylinositol-4,5-bisphosphate 3-kinase, catalytic subunit alpha)
- Tsc2 (TSC complex subunit 2)
- Gli3 (GLI family zinc finger 3)
- Mmp9 (matrix metallopeptidase 9)
- Klln (killin, p53-regulated DNA replication inhibitor)
- Bmp4 (bone morphogenetic protein 4)
- Rheb (Ras homolog, mTORC1 binding)
- Ifng (interferon gamma)
- Pten (phosphatase and tensin homolog)
- Eif4ebp1 (eukaryotic translation initiation factor 4E binding protein 1)
- Gli2 (GLI family zinc finger 2)
- Wdpcp (WD repeat containing planar cell polarity effector)
- Akt1 (AKT serine/threonine kinase 1)
- Tubb5 (tubulin, beta 5 class I)
- Tsc1 (TSC complex subunit 1)
- Sec23b (SEC23 B, COPII component)

Disease: hamartoma
A benign neoplasm characterized by disorganized tissue formed by a mixture of cells native to a particular anatomical location.
Identifier: DOID:3462
Synonyms: hamartomas; hamartomatous polyp
Parent terms: is a benign neoplasm
Child terms with annotated genes: hamartoma syndrome (14); congenital heart defects, hamartomas of tongue, and polysyndactyly (1); multiple benign circumferential skin creases on limbs (2); Pallister-Hall syndrome (2)
